# NFATC2 (nuclear factor of activated T cells 2)

Organism: Homo sapiens
Source: ChEA3 tissue library, lymphatic
Content: genes co-expressed with the factor in samples of this tissue

Co-expressed genes (300):
ZBTB4, ARID5B, KDM6B, CXCL3, ATXN7, SMAD3, PNRC1, STAT5A, CEP120, USP36, SLC2A3, MECP2, PPTC7, ZXDB, WIPF1, HIVEP2, TNFAIP6, CREBBP, IL1B, TP53BP2, KDM7A, HABP4, KMT2A, CRTC3, CHD2,
ACVR1C, PHF1, FAM193A, EEIG1, OTUD4, SLAIN2, CD84, BICRAL, REL, SIK3, COLGALT2, CCR7, TENT4B, TLK1, CCNI, ZC3H12D, SIRT1, P2RY10, PRDM2, ARRDC5, FNBP4, RUBCN, SPEN, SETD2, SLC6A16,
SERPINB2, CDKN1B, SIPA1L1, ELF1, TAF4B, SESN3, CNST, ABC13-47488600E17.1, CD5, ZNF175, ITPKB, CRY2, CXCL5, KMT2E, C12orf42, TRAV8-6, EP300, MXI1, ZBTB21, SCAF4, PRDM4, CYTH1, PPP2R5C, POU6F1, REV1,
CXCR4, BRD2, NSD3, RNF38, ZHX2, AC010733.5, BIRC3, USP24, PITPNC1, RELB, BRD10, ZBTB25, PLEKHG2, TAB2, PRRC2C, MARF1, FBXW4, ETV3, GNA13, CD44, CDR2, POGZ, TRAV12-2, IDS, RAPGEF1,
CLCF1, SETD5, CTLA4, NDE1, RP11-712B9.6, MPHOSPH8, PCF11, PHACTR2P1, RAB21, RALGDS, PFKFB3, FNBP1, ETS1, CEP95, WHAMM, KAT6A, AC004824.1, AC004824.2, SH3KBP1, TMEM167B, RAB2B, CTD-2370N5.3, PCNX2, AP000936.1, CCSER2,
PPRC1, TNIP3, CBX7, MEF2D, USP12, FOXP1, KDM2A, NCOA1, EGR2, AC131263.1, CAB39, ZNF721, RPS25, SELL, CD28, RPLP2, PIAS1, NFE2L2, UGT8, GABBR1, MAP3K14, ZCCHC2, DYRK1A, RP11-62J1.3, CD55,
PACS1, SYNRG, IL1A, CDC42SE2, RFFL, CLIP1, PHF12, LY9, FOXJ2, NR4A2, GID4, ZC3H7A, BBIP1, STC1, RASA3, RPL30, CA11, LAPTM5, TTC22, RP11-213G2.3, NR3C2, TRAF1, NFKB1, CCDC174, ASB14,
TRAV26-1, CTA-276O3.4, WAC, SIDT1, GPRASP1, GPR155, TXLNG, NPHP3, EGR3, KDM3A, BACH1, ZBTB40, RRAGC, TTC21A, MAP3K5, LRRC8C, MYSM1, BTLA, PATL1, ZFP36, COBLL1, FRAT1, EZR, ALG13, THAP2,
NR3C1, UBL3, AFTPH, AKR1B10P2, FOXO1, RP11-386I23.1, CCNT1, RP11-694I15.7, ZNF331, ZMYM6, CYP2F2P, CRTC2, TRAV29DV5, RP11-1113L8.6, FGF9, GPR183, CLEC2D, OR7E115P, PABPC1, PLEKHF2, RLF, HELB, ABLIM1, CARINH, RNF44,
QRICH1, RGS17P1, ZNF506, UNK, RNF19A, PHF10, VILL, XPO6, ELK4, ITSN2, KDM3B, GP1BA, TRAV12-1, WNK1, DDX18, RP11-284B18.3, GATAD2B, FAM107B, RBM33, NFKBIZ, USF3, PPARD, LRCH1, KANSL1, ACRBP,
GPRIN3, ZBTB2, RP11-266I3.1, ZNF430, CTD-2010I16.1, ZFC3H1, PHC3, STIM2, SMAP2, SLC7A6OS, SH2D6, MTRNR2L2, RP11-564A8.8, HSF5, JADE2, IKZF1, ANKHD1, MLLT6, FCMR, TRIM38, RP5-1000K24.2, JADE1, RBBP6, IGKV1-6, ZNF740,
NONOP2, RP11-274B21.1, ATP6V0A2, FOXP3, ZNF165, KHNYN, SKI, IGSF9B, RUNX3, SLC5A5, DNAI3, ZNF639, IGKV3D-20, TRAV5, IL24, RELA, RPL7AP10, RP11-30L15.4, RAB30, EBF1, PIK3R1, CHAMP1, GGA2, OGA, NECTIN4-AS1
